Organism: Homo sapiens
Source: DisGeNET, all sources
Class: Disease or Syndrome

Score below 0.1, mostly text-mined (22):
BMPR2 ACVRL1 PAH SOX17 ACR AGTR1 CAV1 EDN1 EDNRA ENG HLA-DPA1 HLA-DPB1 CCN1 KCNA5 KCNK3 SMAD9 SERPINE1 TRPC6 NR1H4 NAMPT ACE2 MIR34A

Disease: Associated Pulmonary Arterial Hypertension
UMLS: C1701938
